Relations of Homo sapiens CDK6 in MSigDB transcription factor motif sets, through Pathway Commons

CDK6 has its expression controlled by AHR; BACH2; CEBPD; CEBPG; DDIT3; E2F1; FOXA2; FOXC1; FOXJ2; FOXO4; HNF1A; IRF1; IRF2; IRF8; LEF1; MAZ; MTF1; MYOG; NF1; NHLH1; PAX4; POU2F1; PTF1A; REL; RELA.
CDK6 has its expression controlled by SMAD4; SP3; SPZ1; STAT1; STAT2; TAL1; TCF4; TEAD1; TFAP4; ZEB1; ZIC1; ZIC2; ZIC3.